protein phosphatase regulator activity (GO:0019888)
Caenorhabditis elegans, WormEnrichr library Coexpression Predicted GO Molecular Function 2018

Set type: genes predicted for the term from their co-expression with genes already linked to it

Genes (57):
mex-6, pap-1, mei-1, dpy-30, air-1, rfc-3, dlc-1, C01G5.5, cfim-1, pcn-1, sur-6, snap-1, cyb-2.2, ubc-9, let-70, lin-54, sut-6, tbp-1, bath-41, F56F11.4, ska-1, ssup-72, zipt-11, pmlr-1, tsp-12,
raga-1, oma-1, bath-42, pbs-7, mig-32, F35G12.7, rnh-2, ran-1, cyy-1, rad-51, zipt-2.4, anat-1, cyb-2.1, gld-3, mys-1, mbk-2, rae-1, nse-1, pos-1, cdk-1, cks-1, dpff-1, cyb-1, act-2, cpna-3,
dhfr-1, dvc-1, pal-1, sup-17, rad-23, mel-26, spn-4
